Organism: Homo sapiens
Source: Enrichr library Reactome 2022
Set type: genes taking part in a curated pathway
Resource: https://reactome.org/download-data

Genes (9):
- ADCY1 (adenylate cyclase 1)
- ADCY2 (adenylate cyclase 2)
- ADCY4 (adenylate cyclase 4)
- ADCY5 (adenylate cyclase 5)
- ADCY6 (adenylate cyclase 6)
- ADCY7 (adenylate cyclase 7)
- ADCY8 (adenylate cyclase 8)
- ADCY9 (adenylate cyclase 9)
- GNAL (G protein subunit alpha L)

Set: Adenylate Cyclase Activating Pathway R-HSA-170660
